# GO0048665 neuron fate specification

Organism: Mus musculus
Source: miEAA, miRWalk GO mature

microRNAs (1):
mmu-miR-124-3p
